Organism: Mus musculus (genes given as human orthologs)
Source: Harmonizome dataset Allen Brain Atlas Adult Mouse Brain Tissue Gene Expression Profiles
Set type: tissue
Association: gene-tissue associations by differential expression of gene across tissues
Measurement: gene expression by in situ hybridization

High expression (525):
TNFRSF8, AMDHD1, SLC10A2, SERINC1, PDCD1, TESMIN, CHAF1B, C8G, PYGL, UPK3B, SLC24A2, MYL4, ADAM18, SNAP25, GBP3, NDFIP2, ALAS2, PRICKLE1, MSANTD1, SKIC2, UFL1, POLR2G, H1-6, TMBIM4, ZNF416,
MLLT3, TEX47, TAMM41, PLPP7, RAD52, PSMB10, LEP, TNFSF18, INTS7, RNF8, IL17RA, OMD, ZNHIT2, SCFD2, AOPEP, HS3ST2, TEX28, RNF24, INTS15, NPTX1, ST6GALNAC6, ZFP82, TYW1, LPCAT4, NUDT3,
WNT10A, UGT2B7, NDUFAF4, IGFBP4, KRT80, DDX20, TTC9B, COMMD2, FAM47A, CCL13, LDLRAD3, ZFP90, RBM41, MAN1C1, DSTYK, LIMCH1, APOL6, DPM1, PLCL2, OR56A3, IFI16, ERCC1, E2F8, DUSP3, ZYG11A,
DNASE1L2, MIB1, PIP4K2A, PFKP, CADM4, TFEC, HAS1, PIGW, ARHGAP25, PXK, SERPINA5, FAM228A, BSND, CIB3, GFRA2, LRRN4, SAMM50, SGTB, GMNC, TAF1A, MANEA, WDR4, CACNB4, CCDC25, BIRC7,
LY6E, ROCK2, EPHB6, RAP1GDS1, NT5C2, COQ9, PTPN20, RTN3, GPA33, ATP2B2, ATXN3, PNLIPRP2, KRIT1, TSPAN5, DOCK3, KIF20A, ABHD17A, SEPTIN7, NCALD, TBR1, IER5, GTPBP3, ATP6V1D, MSRB1, C1QTNF9B,
SIX6, PRADC1, PHETA2, VPS26A, CHMP7, MAP2K4, ACAP3, SYT12, TMEM178A, FBXO9, MMP17, SERINC2, CCNE1, CXXC5, MOB3C, TRIM23, EI24, NEK6, ACTL9, SCN1B, KLF9, TMEM88, DARS2, EXOC3L4, SMAP1,
PLXNA2, WEE1, KDM2A, GPR3, ITGB3, OR13J1, SLC39A2, EID2, TBC1D24, PTPN7, POLRMT, GAPDH, TRIM40, ARAP2, CCL21, ABCD2, NRL, CFAP96, TFEB, RELL1, ZDHHC9, CGA, DHX16, SPINK1, HGF,
THNSL1, MROH9, STIM2, SLC35F3, MRI1, MYO3A, TTLL11, LARP4B, GXYLT2, VPS29, TMEM196, B3GALT2, SERINC4, SPRED2, MELK, CCDC33, PCDHB4, RGS11, KHDRBS3, TRPM1, DUT, IFIT2, VMP1, CYB5R4, ANKRD53,
FAM91A1, GGPS1, SLC2A6, ADGRL1, VIPR1, BNIP3, SGMS2, PCNX2, TRMT61A, MRPL52, HDDC2, NSUN7, LDLRAD4, CBX6, INA, IQGAP2, PSME4, TP53INP2, MARS2, C3orf18, ITPA, ZNF382, RTN4RL2, TRIM42, TMEM220,
GABRG2, FRMD8, TLE4, GBP5, KLF10, CGGBP1, PCDHA2, SLURP1, CCNC, GNPDA1, PDCD10, SLC30A10, SSBP3, NALCN, NPAS3, SPIRE1, SHISA4, PGS1, RHAG, PPFIA3, ARL5C, PPP1R3G, LOC100505767, SACK1C, DCAF17,
KIF3B, SLC29A2, TOGARAM2, ARHGAP45, ARFGEF2, FAM131B, FHOD3, PER3, NEDD1, VEGFC, CDIPT, DIRAS2, GNPTAB, SCFD1, PAK5, LRATD2, RLN3, SETD3, TOX3, CEACAM19, CFAP70, ANGEL1, TMEM200A, TICAM2, CDK6,
PTF1A, USP34, PHYHIPL, SLC36A1, SPIB, RPAP3, RAPGEF1, ZNF471, HOGA1, KCTD21, MICU1, MED14, FANCD2, SLC12A6, TMEM14A, PDPK1, SCAMP5, RUMY1, RGS13, PPP1R35, CCDC166, GASK1B, DKK2, IDE, PPME1,
GPR21, ARC, CYB5A, ETV5, CLCA4, C11orf97, DPH1, SUGT1, GPR162, FAM20A, DYNC2I1, INF2, CDC5L, PCLO, PRKAG1, C15orf40, TTC7A, ASAP1, SATB2, USF3, ELL2, B3GALT1, BTBD10, MYRIP, LRP1,
MSC, ARB2A, CAMK1G, GPT, PRRC1, KCNT2, PTGS1, PTER, PPM1L, PDLIM5, CD164L2, ADAM2, C2orf69, MAP1LC3A, UBAP1, NUDT19, EHF, CYFIP2, IRF5, GNA12, NXNL2, DAGLA, GINS3, RFTN2, CYBA,
NLGN1, LAYN, ADCY1, MYO18A, IKZF5, SLC34A3, EMC7, FYRD1, PIP5K1C, PPP1CA, KCNJ6, WDR5, SSTR4, NETO2, FHIP2B, TRIM60, NKAPD1, MBTPS2, CENPB, UBN1, LIN7B, TBP, SPATA31F1, PPP1R21, BCOR,
PPP6R1, OR2C1, PJA2, TANGO2, PPP3CB, KLHL20, PIRT, OR4D5, ACO1, COPS8, RXFP2, PCP4, LRRC38, ZMIZ2, DEPDC1B, VPS72, NSF, QTMAN, ABCF1, IKZF3, CEP20, TFCP2L1, SLC26A1, PIBF1, NUP35,
MLF2, PDAP1, IL17A, COL12A1, HACD4, TANC2, DKK3, MTFR1L, AFAP1L1, DOLPP1, BRSK2, LYPLA2, KCNH7, ZC3H10, SPPL2C, ROR2, RMND5B, FMR1, AP1S1, KLHL32, LOC100132146, TMEM42, EPHX4, PIK3R1, FUT9,
YPEL3, PPDPF, R3HDM2, MRPL48, NAA50, RNF166, IDO2, TERT, RB1, CWH43, CCDC12, ARL8B, RNF133, DPY19L1, USF2, GINS1, BTBD8, PCDHA12, HACE1, CARD11, FGFR1OP2, HECW2, ST3GAL5, PPID, BPNT1,
SCYL3, PLEKHA2, RSF1, ZNF226, PLAC8L1, TUBGCP6, UBQLN4, YEATS4, GABRR1, ZNF335, FBXO43, DMXL2, SULF2, TRIM35, CHSY3, SLC50A1, PIP5K1A, MTRF1L, PCDHB11, H2BC18, ST8SIA5, PRKAA2, ZIC3, DHX35, SLC26A9,
OR3A3, PDZD7, NDST1, CASK, MYO5A, CCIN, CSNK1A1, INPPL1, APBA3, CD14, MRPL24, USP31, PIR, TRIM37, AKAP6, SLC60A1, MRPS18C, FBXL3, ARPC3, KALRN, SYN1, NT5C, OR10C1, STMN1, CPPED1,
RTF2, CLCN3, ROBO2, PGAM5, PLAA, NAPG, CLSTN2, PIP4K2C, KCTD17, TAAR9, ERICH1, PEX2, LRRC57, KIAA0319, PIN4, FLRT1, CACNB1, AP1S2, SKP2, FGFBP3, RTN1, STARD3, UNC13A, KCNQ5, AP3D1

Low expression (550):
SLC9B1, BET1, MAP3K20, MLC1, CCNE2, SMCO2, PTPN13, FGD5, ANKRD6, RFX3, SPEM2, TLR1, HPSE2, NOTCH2, RNASE10, ZSCAN10, EPO, BAIAP2L1, LMX1B, KLHL34, TBC1D8B, TFPI, TMEM45B, IL17RB, LTBP1,
ANXA2, EML3, ARPC2, VPS35L, GHR, SPO11, HMGCS2, VAV1, ZNF474, SMPD2, SLC39A12, PEG10, UMOD, CES5A, TIMP3, SPARC, SELENOV, F10, DPPA4, LIMD1, GSAP, GPC3, DPYD, GLB1L3, BTBD16,
GJA1, HAL, TNIP3, PAX9, ITGB5, OR11A1, STKLD1, ERP27, ACSS3, SETDB2, RGS1, PLCD1, EMG1, PCP2, TFCP2, PROKR2, JUNB, ISG15, LRRC61, BEX3, TEX12, PRUNE2, EDN3, SLC18A2, AQP4,
CAMK2D, OR11H6, PCDHB1, CD74, OR4C3, ARHGEF28, MMP9, ALDH1A2, ATG9B, SULT1C3, SPEF1, HIBCH, ATG7, SLC26A5, OTOP3, VPREB3, PTH, AUNIP, PELO, SLC35D2, FAAP20, CLRN3, PDE1C, LHX5, AKR1D1,
PRPF38B, ZFHX4, ALDH9A1, CTRC, CALB2, C16orf54, LGALS9B, ZNF598, APOOL, DUSP2, EEF1D, MAGED2, STAT3, LRRD1, MOSPD1, FHL1, GPR37L1, OR1J1, RAG2, TEX55, NR2E3, NOC3L, MDK, TAPBP, C12orf71,
TRAF5, APOE, TMIGD1, COL5A2, LCN12, MAPK3, BTG1, EXOSC1, NUBPL, GREM1, UPK1B, RPS12, DMTF1, KCP, RBPMS2, CHIA, FGF17, CHAD, PLCB3, SLC25A24, ARID3A, MMD2, C2CD4C, POLR2D, CHPT1,
CBLIF, POLK, HSD3B1, HDC, CFAP74, CCDC106, ACTR5, TAFA5, RTKN2, BCAR1, HLA-DQA1, LETMD1, CTF1, CLDN7, MRGPRG, LRCOL1, KCND3, CHFR, OR1L8, TMEM171, TMEM176A, ALPG, VGLL1, FGFR3, PGBDF,
TRIM55, GPAT4, AP5B1, PRXL2A, TAT, ADHFE1, PHOX2A, DNAJC11, ZBTB7B, NRP2, EPHA6, SH2D1B, RBM34, BPIFA1, NKAIN2, D2HGDH, PAFAH1B3, CDC7, CUL4B, SHROOM4, LIPM, SCARB1, HEBP2, ACSM2A, DNAJC24,
LRRC27, TNN, TINAGL1, BGN, KCTD15, ETS1, EZR, SLC13A3, POU4F1, RANBP10, VKORC1, TMEM106C, SLC5A1, GABRP, ZDHHC4, PLXNB2, ZP3, FOLR2, ATF3, DCTD, TTLL6, WWP2, LDOC1, HAP1, CDH3,
HORMAD1, BIN1, NFE2L2, C1QL2, VWA1, CGNL1, ECI1, HCK, CCRL2, COL4A5, FBXO24, PDE6B, PGC, CACFD1, PUDP, AMIGO2, PNMA3, FGF21, COL9A3, NGB, APPL2, PLXDC2, CMC2, MAP3K1, ATP1A2,
MPDU1, RBP1, SPINT2, FCER1A, CYREN, UBIAD1, NAB2, CEP295NL, EDDM3B, ADAM28, IFT172, PNMA8B, TEK, GALNT17, SLC1A6, FAM170B, RCBTB2, GHSR, C10orf62, C5, MAGEL2, POLD2, TENT4B, RPS6KA6, STAT1,
SLC51A, ZNF618, SLC16A14, TSPAN8, TMEM236, WWTR1, TGFB3, ADRB2, FTCD, P2RY13, C1orf198, VAT1L, ZNF879, KLK3, WDR6, PLIN1, COL2A1, FAM117A, PTCRA, MAGEA11, PLA2G10, AAR2, TAF13, CIB4, MICU2,
ADCY7, CACHD1, ZNF208, FBXL4, RHPN1, VCP, UBL5, XRCC3, CPN1, NDNF, ATP1B2, NLRP2, GOLGA5, UNG, NPB, RFTN1, CD69, MUSTN1, TKTL1, GNA13, CST3, MYC, HSPE1, SLFNL1, EP300,
LSM3, SRD5A3, BAIAP3, EMILIN3, TRIM25, DNER, TESPA1, MRGPRE, AMDHD2, SOX13, AAAS, TIMP2, SARNP, MTERF3, NDUFAF8, ARL10, LY6G5B, KRT26, CNN3, GLRA3, UACA, FAM193A, SH3BP1, PSMB11, TRIM39,
PPP2R2B, BEND3, CDKAL1, CYP2E1, RTRAF, ARTN, SNX27, DECR1, ASB5, CBR1, CASTOR1, ZBTB20, ISYNA1, BIK, KRCC1, PRDX6, TBCD, DPP6, NUTF2, BRD8, IFI35, ZFP69, OAZ2, PLSCR3, CCL1,
MGP, KLHDC8A, GALM, HEATR6, ZDHHC3, ADAMTS6, KIF26B, RET, MMAA, DNM3, TCEA3, SYTL3, COL6A6, GRAP2, PHKB, CAPN3, SELL, DLX2, ECEL1, BYSL, PAWR, RNASEH2A, TM2D3, NEK5, TCAIM,
CHMP2A, SEC31B, TAS1R2, MAPKAP1, EN2, DNAH7, UNC13C, LGSN, NSUN6, IMPG1, PTRH2, XCL1, RPTN, CCL11, SLC6A9, LRRC3C, FAM219B, SERPIND1, DMWD, FAM169A, IL21, CABP4, POU2F1, NMB, CD177,
MIA2, NUP98, MAGEB16, GRB7, STEAP3, CAPSL, CYP1B1, ARL4C, C22orf23, CCNB1, IL7R, ATP11A, DNAJC5G, PRND, C2orf81, SLC17A6, PTGER3, CTNNA3, PPIH, GPRC5B, PPP4C, CRISPLD2, C2, THTPA, TMEM202,
GPX2, SIT1, KLHDC8B, CAV1, MSLN, IL22RA1, CEP120, GJB6, GNG7, DRC10, PALB2, SERPING1, KCNK13, BARX2, TEX2, IDH2, C5orf47, SLC5A8, ECE2, FSD2, CIMAP1D, PDHB, LRRC34, SMARCA2, TSR3,
DEGS2, RREB1, PIK3AP1, IDUA, CHD7, CXCL12, VIL1, ANXA13, DNAH8, METTL21A, AXIN1, CD1D, BBS2, RAB3IL1, GPR45, KRT25, PELI2, UBR4, MED12L, SMS, MASP2, TXNIP, TMEM35A, KITLG, BCL7B,
ABCC6, CFAP251, BCAN, GLI1, LSM2, DBI, DSP, CGRRF1, HTR2C, LHX9, PATZ1, GKAP1, GPN3, TLE2, RGS3, CARMIL3, RWDD2B, PTRHD1, BLOC1S4, CDS2, TMLHE, MRPS22, PPP1R13B, PDIA6, SNTB1,
IGFBPL1, BLMH, ZHX1, SBK3, NRIP2, SSPOP, BCHE, RAB39A, FGB, SNTG2, MED18, LYZ, BTD, FBXO10, ADORA3, MT-ND3, UBXN7, SH3BGRL, RERE, HEATR5A, MYLK, ANGPTL3, ZBTB42, PRRX2, CCDC77

Gene list: Primary somatosensory area, upper limb, layer 6b
